rRNA 3'-end processing
Schizosaccharomyces pombe, Gene Ontology annotations

Any process involved in forming the mature 3' end of an rRNA molecule.

Identifier: GO:0031125
Synonyms: rRNA 3' end processing
Parent terms: is a rRNA processing; is a RNA 3'-end processing
Child terms with annotated genes: endonucleolytic cleavage to generate mature 3'-end of SSU-rRNA from (SSU-rRNA, 5.8S rRNA, LSU-rRNA) (1); exonucleolytic trimming to generate mature 3'-end of 5.8S rRNA from tricistronic rRNA transcript (SSU-rRNA, 5.8S rRNA, LSU-rRNA) (15)
Aspect: biological process
Evidence codes: IBA biological aspect of ancestor

Genes annotated directly (2):
- rex1 (3'-5'- exoribonuclease Rex1): involved in, IBA
- rex3 (exonuclease Rex3): involved in, IBA

Further genes annotated to more specific terms (14):
- dis3 (3'-5' exoribonuclease subunit Dis3)
- rrp42 (exosome subunit Rrp42)
- csl4 (exosome subunit Csl4)
- mtr3 (exosome complex component mtr3)
- rrp4 (exosome subunit Rrp4)
- rrp6 (exosome 3'-5' exoribonuclease subunit Rrp6)
- rrp46 (exosome subunit Rrp46)
- rrp41 (exosome 3'-5' phosphorolytic exoribonuclease Rrp41)
- rps21 (40S ribosomal protein S21)
- eri1 (double-strand siRNA ribonuclease Eri1)
- rrp45 (exosome subunit Rrp45)
- rrp40 (exosome subunit Rrp40)
- rrp43 (exosome subunit Rrp43)
- cti1 (Cut3-interacting exosome subunit Cti1)
